hsa-miR-1291
Homo sapiens, Harmonizome dataset TargetScan Predicted Nonconserved microRNA Targets

microRNA 1291. microRNAs (miRNAs) are short (20-24 nt) non-coding RNAs that are involved in post-transcriptional regulation of gene expression in multicellular organisms by affecting both the stability and translation of mRNAs. miRNAs are transcribed by RNA polymerase II as part of capped and polyadenylated primary transcripts (pri-miRNAs) that can be either protein-coding or non-coding. The primary transcript is cleaved by the Drosha ribonuclease III enzyme to produce an approximately 70-nt stem-loop precursor miRNA (pre-miRNA), which is further cleaved by the cytoplasmic Dicer ribonuclease to generate the mature miRNA and antisense miRNA star (miRNA*) products. The mature miRNA is incorporated into a RNA-induced silencing complex (RISC), which recognizes target mRNAs through imperfect base pairing with the miRNA and most commonly results in translational inhibition or destabilization of the target mRNA. The RefSeq represents the predicted microRNA stem-loop. [provided by RefSeq, Sep 2009] (NCBI Entrez Gene Database, 100302221)

Link: http://www.targetscan.org/cgi-bin/targetscan/vert_70/targetscan.cgi?mirg=hsa-miR-1291
Set type: microRNA
Association: target gene-microRNA associations predicted using nonconserved miRNA seed sequences
Measurement: association by computational motif search

Genes (497):
LPO, SLC25A11, TTC5, MUC22, CD1E, VNN2, RFWD3, GLRX, H2AC11, PAK2, CD79A, CIBAR2, EPHA10, UNC13B, ZHX1-C8orf76, NPTX2, FAM153A, MED1, CYP2C18, ATP10D, PLA2G4C, ARHGAP31, LMO4, LOC100287036, H4C11,
TOR1AIP2, VWA5A, IMPA2, CDKN2A, MAGEA11, MAP3K20, SH2D5, CHRFAM7A, LRRK2, FHIP1B, CYP1A1, ABTB1, FLT3, TCP10L, CDT1, LRRTM3, ARHGEF4, DNMT3A, MUC1, LLGL2, ESYT1, ALDOC, TGM4, SYT6, FBXO10,
ACKR2, BAGE4, BAGE5, RUFY2, PILRA, PAOX, GALNT13, CHAC1, HHIPL1, ACTMAP, SNX19, APOBEC3F, RALGDS, GSTZ1, LEFTY2, ARHGDIB, MRTFA, DGCR6, FAAP100, MYBL2, VPS37C, VPS13D, ZNF580, OGDHL, KDM5A,
TTC31, SRRM3, CALML5, CCDC3, SDS, TLNRD1, AGO1, ARHGEF15, TRAPPC9, PGF, NOC2L, KREMEN1, NUBP2, ARHGAP27, ZNF132, MSX2, HMOX1, SNPH, MRPS26, KLHL22, TMEM52, ENTPD1, TOR4A, SIRT3, C17orf107,
LYNX1, CLXN, TMEM105, RASSF1, CRIP1, SLC5A6, PPIL2, USH1C, APOBEC3D, WNT11, RECQL5, USP45, CES4A, IL1RN, LRRC37A3, APOBEC3C, SLC9A5, PIWIL3, NYAP1, BCAR1, ITGA7, PHOX2A, HM13, LAD1, MYLK2,
CCDC120, MFAP3, MPZL1, PML, TSPYL5, GPR61, MRPS35, SPMIP8, MAFG, EIF4E1B, DIP2A, C22orf23, CDC42EP1, GRIN2C, KRT76, DLST, CCDC149, PCP4L1, PAF1, FGFR3, TRAPPC14, MAP6D1, SLC25A47, SOX13, CUX1,
VWA2, MAGEA8, LOC100130357, TRIM58, ZNF775, HPCAL4, SDF2L1, MICALL1, ZFYVE1, CHRNA7, KRTAP10-5, ROGDI, RNF10, GBA1, KLHDC7A, FAM219B, UGGT1, SLC43A1, NIPSNAP1, PROSER3, RCVRN, PISD, CIMIP1, PTOV1, GMIP,
PTPN6, PHF7, VPS8, MAPKAP1, ZNF655, BRMS1, KCNMB4, TMEM37, RAX, GARRE1, NTAQ1, WNK2, ZNF512B, TNK1, SMYD5, PTPA, CEMIP2, NPTXR, MECR, F5, SBNO2, SPRY3, CC2D1A, EPHB2, GMPPB,
MVK, PRRT3, PLCB3, PTAFR, SIRT5, REM2, RAB38, MAGEA2, LSM10, RPS6KA1, MAGEA6, IGFBP6, CFAP73, TSPAN3, THAP3, PGAM5, ATXN2L, SLC35A2, CCDC97, MAGEA3, MAGEA12, GADD45G, ADGRD1, TNFRSF10C, EDC3,
HEMK2, ZNF707, RRP7A, MAGEA2B, MAPK3, TEX22, ITGAL, GRHL3, KRTAP10-12, UCK2, ENTPD8, CD300LG, TMEM97, UBOX5, PKP1, SLC16A3, MMP24, OBI1, LMF2, ARL10, SRRM2, ABHD4, STRIP1, SPSB4, FLYWCH1,
WDR59, CSPG4, PLBD2, LRRC10B, IGHMBP2, VWA5B1, TGFB3, MLXIPL, GNMT, DOK7, OGFOD2, TEX264, ADAM11, CYSRT1, ANPEP, GPR153, HIRA, DGKD, PSMD9, KRT32, EVC, BMP1, MAN1C1, ENTPD6, BRD9,
FANCC, SCAMP4, CCNL2, RELL2, TIAM1, ST7L, AP1M1, CLDN6, REPS2, VDR, KNCN, RNF128, HCN4, DNAAF10, FERMT3, RTL5, CALHM2, CD4, BBC3, CYP2A6, GPSM1, AEN, TMEM254, NAT9, MYBBP1A,
TTLL10, UROC1, BATF2, NSG2, RFTN1, SLC7A5, ARL4C, GALNT6, NMNAT2, ZNF341, MGMT, SMG6, F9, GOLM1, PLVAP, DOK4, SYPL2, MEGF6, GPR3, SLC25A2, TAOK2, OLFML2A, ANKRD23, PTGIS, SEMA6C,
GALNT16, PREX1, AIPL1, EMC8, KBTBD12, SYT12, ADAMTS2, LINC02902, MAPKAPK2, KIF6, H2AJ, IQSEC2, ARHGAP30, DMAC2L, MCHR1, NEU4, GFOD1, FAM86B1, ACTR1B, KRTAP10-8, PDCD1, LMNB2, REEP6, YAF2, TANGO6,
PLA2G5, IER5, RNF125, BCAM, FHIP2B, NINJ1, CTC1, TPCN2, SLC6A20, SNCB, CDK3, NCAM1, RGS9BP, IZUMO4, CHDH, ENOSF1, HCK, MYO1H, MYO1C, HCP5, MMP11, KLHDC3, HIP1, CAMKK1, F11R,
TMEM151A, CASZ1, PDCD2, SHISAL1, C11orf21, HDAC11, OCSTAMP, AADACL3, PPP1R12C, RPUSD1, FAM86C1P, GBP4, PRR29, ZNF205, TRPC4AP, TVP23C, SLC22A23, SAPCD2, TMEM164, TIMM44, VASH1, ADRA2A, LRRN4CL, CASP10, LSM11,
AP5B1, TERT, WBP4, XRCC3, ADGRG1, KLRC4-KLRK1, RPUSD4, ZNF148, MPP7, SBK3, SERINC5, KLRK1, PGAP3, PPARD, PNMA3, MRPL43, C22orf46P, RAF1, ARID3B, UMPS, APBA1, CD276, NDRG4, RAD51B, GRK6,
TNIP3, FLT4, ATAD3A, SMCR8, ASB5, CENPO, BRSK2, ARHGEF2, PRR15L, BSPRY, SIK3, SLC25A34, POMT1, IL17D, CHMP1B, IKZF1, DES, ANKRD13B, TREML2, DNAJC24, CES3, H4C7, KRT71, PTPRT, LINC03040,
FZR1, APC2, PATL1, AGPAT3, TRPM2, FNDC10, UST, VSTM4, CSNK1G2, DFFB, RANBP10, FIBIN, TTYH2, DRC3, ADAMTS14, SYT2, VPS13B, MTCL2, AIF1L, OPALIN, RHPN1, UNC45B, GOLGA4, TIMM22, MYO1D,
SEC14L1, DPM2, SLC29A2, TECPR2, RASSF2, XRRA1, LRIT2, KCNH4, PPM1F, NUDCD3, NNAT, SAMD10, SH3GL1, C8orf33, VPS36, MGAT3, MRC2, MRFAP1L1, RILPL1, CD27, LGSN, ENTREP2
